Organism: Homo sapiens
Source: miEAA, NPInter mature

microRNAs (84):
hsa-miR-106a-3p hsa-miR-106b-3p hsa-miR-1208 hsa-miR-1257 hsa-miR-125a-3p hsa-miR-125b-1-3p hsa-miR-1276 hsa-miR-1324 hsa-miR-137-3p hsa-miR-141-3p hsa-miR-15a-3p hsa-miR-17-3p hsa-miR-182-3p hsa-miR-1827 hsa-miR-200a-3p hsa-miR-20a-3p hsa-miR-20b-3p hsa-miR-21-3p hsa-miR-2114-3p hsa-miR-224-3p hsa-miR-297 hsa-miR-300 hsa-miR-302d-3p hsa-miR-302f hsa-miR-3065-3p
hsa-miR-3120-3p hsa-miR-3127-5p hsa-miR-3128 hsa-miR-3132 hsa-miR-3148 hsa-miR-3153 hsa-miR-3187-3p hsa-miR-335-3p hsa-miR-33a-3p hsa-miR-345-5p hsa-miR-34a-3p hsa-miR-34b-3p hsa-miR-34c-3p hsa-miR-374a-3p hsa-miR-410-3p hsa-miR-4269 hsa-miR-4277 hsa-miR-4280 hsa-miR-4282 hsa-miR-4316 hsa-miR-4319 hsa-miR-4324 hsa-miR-449a hsa-miR-449b-3p hsa-miR-512-3p
hsa-miR-519d-3p hsa-miR-520g-3p hsa-miR-520h hsa-miR-522-3p hsa-miR-526b-3p hsa-miR-545-3p hsa-miR-548a-5p hsa-miR-548b-3p hsa-miR-548c-3p hsa-miR-548d-3p hsa-miR-548h-5p hsa-miR-548i hsa-miR-548j-5p hsa-miR-548s hsa-miR-548t-5p hsa-miR-548w hsa-miR-548x-3p hsa-miR-556-3p hsa-miR-559 hsa-miR-569 hsa-miR-570-3p hsa-miR-579-3p hsa-miR-588 hsa-miR-590-3p hsa-miR-616-3p
hsa-miR-626 hsa-miR-628-3p hsa-miR-655-3p hsa-miR-656-3p hsa-miR-7-1-3p hsa-miR-7-2-3p hsa-miR-708-3p hsa-miR-93-3p hsa-miR-944

microRNA set: RAPGEF5
